amylo-alpha-1,6-glucosidase activity (GO:0004135)
Mus musculus, miEAA, GO Annotations indirect mature

microRNAs (15):
- mmu-miR-3062-5p
- mmu-miR-1903
- mmu-miR-339-5p
- mmu-miR-3072-3p
- mmu-miR-10b-5p
- mmu-miR-1224-5p
- mmu-miR-10a-5p
- mmu-miR-876-5p
- mmu-miR-129-5p
- mmu-miR-5101
- mmu-miR-706
- mmu-miR-3082-5p
- mmu-miR-709
- mmu-miR-298-5p
- mmu-miR-1199-5p
